# GOBP_NUCLEAR_TRANSCRIBED_MRNA_CATABOLIC_PROCESS

Organism: Homo sapiens
Source: MSigDB 2026.2.Hs, GO biological process

nuclear-transcribed mRNA catabolic process

Members (143):
A1CF AGO1 AGO2 ALYREF ANGEL1 APOBEC1 ATM BTG2 CAPRIN1 CASC3 CNOT1 CNOT10 CNOT11 CNOT12 CNOT2 CNOT3 CNOT4 CNOT6 CNOT6L CNOT7 CNOT8 CNOT9 CPEB3 CPSF2 CPSF3
CSDE1 CSTF2 CTIF DCP1A DCP1B DCP2 DCPS DDX5 DDX6 DHX34 DHX36 DHX9 DIS3 DIS3L2 DXO EDC3 EDC4 EIF3E EIF4A3 EIF4ENIF1 EXOSC1 EXOSC10 EXOSC2 EXOSC3 EXOSC4
EXOSC5 EXOSC6 EXOSC7 EXOSC8 EXOSC9 GSPT1 HBS1L HELZ HNRNPAB HNRNPD HNRNPU IGF2BP1 LSM1 LSM10 LSM11 LSM2 LSM3 LSM4 LSM5 LSM6 LSM7 MAGOH MAGOHB MRTO4 MTPAP
N4BP2 NBAS NBDY NCBP1 NCBP2 NCBP2L NOCT NT5C3B PABPC1 PABPN1L PAIP1 PAN2 PAN3 PARN PATL1 PATL2 PDE12 PDE6C PELO PNLDC1 PNRC1 PNRC2 PYM1 RBM8A RC3H1
RC3H2 RNPS1 SAMD4A SAMD4B SKIC2 SKIC3 SKIC8 SMG1 SMG5 SMG6 SMG7 SMG8 SMG9 SNRPB SNRPD3 SNRPE SNRPF SNRPG SSB SWT1 SYMPK SYNCRIP TENT2 TENT4A TENT4B
TESK1 THRAP3 TNRC6A TNRC6B TNRC6C TOB1 UPF1 UPF2 UPF3A UPF3B XRN1 XRN2 YBX1 ZC3H12A ZCCHC7 ZFP36 ZFP36L1 ZFP36L2

Exact source: GO:0000956
